Organism: Mus musculus
Source: Gene Ontology annotations
Aspect: biological process
Evidence codes: ISS sequence or structural similarity

Genes annotated directly (1):
- Gbp7 (guanylate binding protein 7): involved in, ISS

GO term: negative regulation of type III interferon production
Any process that stops, prevents, or reduces the frequency, rate, or extent of type III interferon production. Interferon lambda is the only member of the type III interferon found so far.
Identifier: GO:0034345
Synonyms: down regulation of type III interferon production; down-regulation of type III interferon production; downregulation of type III interferon production; negative regulation of type III IFN production
Parent terms: is a negative regulation of cytokine production; is a regulation of type III interferon production
Regulates: negatively regulates type III interferon production
